Organism: Danio rerio
Source: Alliance of Genome Resources disease annotations
Evidence codes: IEA electronic annotation

Associated genes (8):
- alp3 (alkaline phosphatase 3): implicated via orthology, IEA based on PHO8 (Sce)
- alpi.1 (alkaline phosphatase, intestinal, tandem duplicate 1): implicated via orthology, IEA based on PHO8 (Sce)
- alpi.2 (alkaline phosphatase, intestinal, tandem duplicate 2): implicated via orthology, IEA based on PHO8 (Sce)
- braf (B-Raf proto-oncogene, serine/threonine kinase): implicated via orthology, IEA based on BRAF (Hsa)
- ccnd2a (cyclin D2, a): marker via orthology, IEA based on CCND2 (Hsa)
- ccnd2b (cyclin D2, b): marker via orthology, IEA based on CCND2 (Hsa)
- cdkn2 (cyclin dependent kinase inhibitor 2): implicated via orthology, IEA based on CDKN2A (Hsa)
- mgp (matrix Gla protein): marker via orthology, IEA based on MGP (Hsa)

Further genes annotated to more specific terms (35):
chek2, dnaaf1, fas, faslg, fgfr2, fhit, hmbsa, hmbsb, hrasa, hrasb, inha, insra, insrb, jupa, jupb, kcnq1.1, kcnq1.2, kita, kitb, kras, pcna, pdgfra, pou5f3, prmt5, rarres3l,
rb1, smad4a, smad4b, st14a, st14b, tspy, tymp, vegfaa, vegfab, xrcc1

Disease: germinoma
A germ cell cancer that lacks histologic differentiation. It usually refers to a tumor in the brain.
Identifier: DOID:3304
Synonyms: germinomas
Parent terms: is a brain cancer; is a germ cell cancer
Child terms with annotated genes: seminoma (37); dysgerminoma (7)
